TMC3 (Homo sapiens): relations recorded in MSigDB transcription factor motif sets

TMC3 has its expression controlled by MYOD1; NFIL3; SPI1; STAT4; STAT6.